# granulocyte differentiation

Organism: Danio rerio
Source: ZFIN single-gene phenotypes, by affected structure or process
Aspect: biological process

The process in which a myeloid precursor cell acquires the specialized features of a granulocyte. Granulocytes are a class of leukocytes characterized by the presence of granules in their cytoplasm. These cells are active in allergic immune reactions such as arthritic inflammation and rashes. This class includes basophils, eosinophils and neutrophils.

Genes whose perturbation gives this phenotype (33):
- alas1 (5'-aminolevulinate synthase 1): (disrupted) alas1<sm350/sm350> ZDB-PUB-121010-26
- cebpa (CCAAT enhancer binding protein alpha): (disrupted) cebpa<hkz7/hkz7> ZDB-PUB-121010-26
- csf3r (colony stimulating factor 3 receptor): (decreased occurrence) nz50Tg + MO4-csf3r ZDB-PUB-120207-11
- mpx (myeloid-specific peroxidase): (disrupted) mpx<sm681/sm681> ZDB-PUB-121010-26
- naca (nascent polypeptide associated complex subunit alpha): (decreased process quality) naca<t30953/t30953> ZDB-PUB-150929-13
- nelfb (negative elongation factor complex member B): (increased process quality) nelfb<zf3621/zf3621> (AB) ZDB-PUB-220413-14
- plcg1 (phospholipase C, gamma 1): (disrupted) plcg1<rj100/rj100> (TU) ZDB-PUB-121214-3; (disrupted) WT + MO4-plcg1 ZDB-PUB-121214-3
- rnf4 (ring finger protein 4): (decreased occurrence) rnf4<rj108/rj108> ZDB-PUB-180418-6
- runx1 (RUNX family transcription factor 1): (decreased rate) WT + MO9-runx1 ZDB-PUB-120207-11; (decreased occurrence) nz50Tg; zf188Tg + MO9-runx1 ZDB-PUB-120207-11
- unm_sm1038: (disrupted) unm_sm1038<sm1038/sm1038> ZDB-PUB-121010-26
- unm_sm1216: (disrupted) unm_sm1216<sm1216/sm1216> ZDB-PUB-121010-26
- unm_sm1258: (disrupted) unm_sm1258<sm1258/sm1258> ZDB-PUB-121010-26
- unm_sm1262: (disrupted) unm_sm1262<sm1262/sm1262> ZDB-PUB-121010-26
- unm_sm1266: (disrupted) unm_sm1266<sm1266/sm1266> ZDB-PUB-121010-26
- unm_sm1272: (disrupted) unm_sm1272<sm1272/sm1272> ZDB-PUB-121010-26
- unm_sm1285: (disrupted) unm_sm1285<sm1285/sm1285> ZDB-PUB-121010-26
- unm_sm1288: (disrupted) unm_sm1288<sm1288/sm1288> ZDB-PUB-121010-26
- unm_sm1296: (disrupted) unm_sm1296<sm1296/sm1296> ZDB-PUB-121010-26
- unm_sm1299: (disrupted) unm_sm1299<sm1299/sm1299> ZDB-PUB-121010-26
- unm_sm1303: (disrupted) unm_sm1303<sm1303/sm1303> ZDB-PUB-121010-26
- unm_sm1304: (disrupted) unm_sm1304<sm1304/sm1304> ZDB-PUB-121010-26
- unm_sm1341: (disrupted) unm_sm1341<sm1341/sm1341> ZDB-PUB-121010-26
- unm_sm1382: (disrupted) unm_sm1382<sm1382/sm1382> ZDB-PUB-121010-26
- unm_sm1383: (disrupted) unm_sm1383<sm1383/sm1383> ZDB-PUB-121010-26
- unm_sm1391: (disrupted) unm_sm1391<sm1391/sm1391> ZDB-PUB-121010-26
- unm_sm1402: (disrupted) unm_sm1402<sm1402/sm1402> ZDB-PUB-121010-26
- unm_sm1403: (disrupted) unm_sm1403<sm1403/sm1403> ZDB-PUB-121010-26
- unm_sm1427: (disrupted) unm_sm1427<sm1427/sm1427> ZDB-PUB-121010-26
- unm_sm1480: (disrupted) unm_sm1480<sm1480/sm1480> ZDB-PUB-121010-26
- unm_sm625: (disrupted) unm_sm625<sm625/sm625> ZDB-PUB-121010-26
- unm_sm683: (disrupted) unm_sm683<sm683/sm683> ZDB-PUB-121010-26
- unm_sm73: (disrupted) unm_sm73<sm73/sm73> ZDB-PUB-121010-26
- unm_sm86: (disrupted) unm_sm86<sm86/sm86> ZDB-PUB-121010-26

Further genes annotated to more specific terms (6):
- irf2bp2a (interferon regulatory factor 2 binding protein 2a)
- sbds (SBDS ribosome maturation factor)
- cebp1 (CCAAT/enhancer binding protein (C/EBP) 1)
- gfi1aa (growth factor independent 1A transcription repressor a)
- med12 (mediator complex subunit 12)
- myb (MYB proto-oncogene, transcription factor)

Identifier: GO:0030851
Synonyms: granulocyte cell differentiation
Parent terms: is a myeloid leukocyte differentiation
Child terms with annotated genes: neutrophil differentiation (8)
